Organism: Saccharomyces cerevisiae
Source: YeastEnrichr library GO Cellular Component 2018
Set type: genes annotated to a Gene Ontology cellular component

Genes (223):
ADP1, AFG3, AGP2, AIT1, AKR2, AMS1, ATG14, ATG18, ATG21, ATG8, ATX2, AVT1, AVT3, AVT4, AVT5, AVT6, AVT7, BPH1, BPT1, BSD2, CBP3, CCC1, CDC42, CDC55, CIN10,
COS1, COS4, COT1, CSC1, CTR2, CVM1, DAP2, DIP5, DPP1, EGH1, EGO2, EMP47, EMP70, ENV7, ERV2, FAB1, FAT1, FCY2, FEN2, FET5, FIG4, FMP42, FRE6, FRE8, FTH1,
FUN26, GDT1, GMC1, GTR1, GTR2, HES1, HSV2, ICY1, IML1, INP54, ITR1, IVY1, KOG1, KRE2, KTD1, KTR1, KTR3, LSB6, MAM3, MCH1, MCH4, MEH1, MIC27, MNR2, MNT2,
MON1, MSB3, MTC5, MYO2, NCR1, NFT1, NHX1, NPR2, NPR3, NYV1, OPY2, PEP12, PEP3, PEP5, PEP8, PER1, PFA3, PFF1, PHO8, PHO91, PHS1, PIB1, PIN2, PMC1, PMP2,
PPN1, RCR2, RHO1, RHO5, RMD1, RSN1, RTC1, SCH9, SCP160, SDH2, SEA4, SEC17, SEC24, SEH1, SFH5, SLM4, SMA2, SMF3, SNA2, SNA3, SNA4, SNX3, SSA1, SSA2, SSO1,
STE6, STV1, SUR1, SYG1, TAG1, TCO89, TEF1, TEF2, TFS1, TMN2, TMS1, TOR1, TOR2, TPO1, TPO2, TPO3, TPO4, UGA4, UIP3, VAC14, VAC17, VAC7, VAC8, VAM10, VAM3,
VAM6, VAM7, VBA1, VBA2, VBA3, VBA4, VCX1, VHC1, VMA1, VMA10, VMA11, VMA13, VMA2, VMA4, VMA5, VMA6, VMA7, VMA8, VMA9, VMR1, VNX1, VOA1, VPH1, VPS1, VPS15,
VPS16, VPS3, VPS30, VPS33, VPS34, VPS35, VPS38, VPS41, VPS60, VPS62, VPS68, VPS73, VTC1, VTC2, VTC3, VTC4, VTC5, VTI1, VVS1, YBT1, YCF1, YCK3, YCR023C, YCX1, YDC1,
YDL199C, YGL114W, YJL163C, YJR124C, YKR104W, YLR001C, YLR179C, YLR297W, YML018C, YNL115C, YNL234W, YNR061C, YOL075C, YPK9, YPL162C, YPQ1, YPQ2, YPT10, YPT52, YPT7, YVC1, ZRC1, ZRT3

Gene list: fungal-type vacuole membrane (GO:0000329)
